# carbohydrate catabolic process

Organism: Sus scrofa
Source: Gene Ontology annotations
Aspect: biological process
Evidence codes: IBA biological aspect of ancestor; IEA electronic annotation; ISS sequence or structural similarity

The chemical reactions and pathways resulting in the breakdown of carbohydrates, any of a group of organic compounds based of the general formula Cx(H2O)y.

Genes annotated directly (2):
- AMY2 (amylase, alpha 2B (pancreatic)): involved in, ISS
- ENOSF1 (enolase superfamily member 1): involved in, IEA; IBA

Genes annotated directly: involved in, IEA (4):
CTBS GBA3 LCTL NAGA

Further genes annotated to more specific terms (70):
A0A286ZJJ9, A0A287BD08, ADPGK, AGL, ALDOA, ALDOB, ALDOC, ATG2A, ATG2B, ATG3, BPGM, ENO1, ENO2, ENO3, ENO4, GAA, GALK1, GALM, GALT, GAPDH, GAPDHS, GK, GK5, GLB1, GLB1L,
GLB1L3, GPI, HK1, HK2, HK3, HKDC1, I3LVS2, LOC100625807, LOC100625897, LRP5, MAN2B2, MAN2C1, MGAM, MPI, NEU1, NEU2, NEU3, NEU4, PFKFB2, PFKL, PFKM, PFKP, PGAM1, PGAM2, PGK1,
PGK2, PGM2, PHKA1, PHKB, PHKG1, PHKG2, PKLR, PKM, PYGB, PYGL, RB1CC1, RBKS, SORD, STBD1, TKFC, TPI1, TREH, UCP2, WDR45, WIPI1

Identifier: GO:0016052
Synonyms: carbohydrate breakdown; carbohydrate catabolism; carbohydrate degradation; catabolic carbohydrate metabolic process; catabolic carbohydrate metabolism
Parent terms: is a carbohydrate metabolic process; is a catabolic process
Child terms with annotated genes: polysaccharide catabolic process (17); glycolytic process (28); oligosaccharide catabolic process (11); alditol catabolic process (5); monosaccharide catabolic process (24)
